# C10orf88

Organism: Homo sapiens
Source: miEAA, miRTarBase mature

microRNAs (3):
hsa-miR-101-3p, hsa-miR-331-3p, hsa-miR-98-5p
